Organism: Homo sapiens
Source: ChEA3 tissue library, fibroblast
Content: genes co-expressed with the factor in samples of this tissue

Co-expressed genes (300):
ZNF667, RP11-241J12.1, LRRC37BP1, CYCSP10, DDX50P1, RP13-483F6.2, MTCYBP2, RP11-307A17.2, RP11-182J1.11, EID3, ST13P4, NIT1, GLIPR1L2, RABGAP1L, RP11-94P14.1, TMEM89, VN1R82P, RP11-177A2.5, CFAP69, PIGFP2, ZNF528, FAM221A, RP13-150K15.1, PCDHA4, ACOT11,
FSIP2, EYS, L2HGDH, CCDC125, PDE6A, KLRD1, RP11-153M7.3, NOPCHAP1, IKZF3, RRN3P1, SPATA33, ZNF239, CDIN1, TMEM212, SERPINA10, RP11-224O19.5, WHAMMP3, ORC6, ORC4, INTU, PRRG4, KCNB1, SCAND2P, RNF125, ADGRG2,
TRIM52, RP11-74M13.4, SRSF6, TMEM182, CLEC7A, ODCP, C2orf81, TRA2B, TRA2A, FAM228B, SRSF3, MDS2, SMAD2, NKTR, ADAMTSL3, AC004813.1, VMP1, MYLK3, KYNU, RPS6KA5, ASB3, ZNF793, EPB41L4A, ZNF789, HERC2P8,
WDPCP, CERT1, HERC2P5, NUDCD2, UBE2CP1, EEF1B2P3, SYCP1, TRBV26OR9-2, CYSLTR1, RP11-583F2.1, ODF2L, MPV17L, ANKLE1, CFAP92, C4orf36, HELB, CHST6, ZNF207, SEC14L6, CCDC122, NAIP, RP11-757C15.4, HTN1, FRK, XRCC2,
SULT1B1, FTO, FAM47E, ATP10B, RSRC2, AC009060.1, FAM241A, KPNA5, TIGD1, KIAA1328, SPN, C4BPB, SLFN12L, OPHN1, SACK1F, ZNF891, FAM227A, ANKRD36BP2, CLN5, SPATA6L, TOR1AIP2, RP6-99M1.1, SPIRE2, TMEM170A, ETF1P2,
TPH2, LINC02898, COL28A1, MIPOL1, MDM4, TFAP2A, ERVW-1, NLRP12, RASSF6, AC156455.2, DHX36, WHAMMP2, NOS2P3, XKR9, TSC22D2, ARHGEF39, PARP15, ALG11, PINLYP, MUCL3, CEACAM22P, TNFRSF9, HLA-DQA1, ZC3H11D, TREML3P,
BLOC1S6, AGO3, WDR4, ATP9B, ZNF562, ZSCAN26, GOSR1, PPP1R12BP2, FAM153B, SFT2D2, REL, ELMO1, PGM5P2, EFHC1, TAF8, ARHGAP15, RP11-403I13.9, KIR3DX1, POU5F1B, HAMP, WEE1, CD37, MORC4, CTB-113I20.1, ACSM2A,
ZKSCAN3, EIF4E, ARL17A, SLC9A6, RP11-158M2.6, RP11-586D19.1, CFAP54, BMPR1A, RP11-550I24.3, AL023806.1, CRX, C15orf40, RDH16, CFAP97D1, GYG2P1, ZCCHC8, NRDE2, RP11-640N20.5, PTBP2, GGT6, SLCO5A1, MEFV, CHORDC1, BAZ2B, TOGARAM2,
KLHL33, AP002962.1, IGSF6, RP11-529G21.3, GOLGA2P5, CD84, INO80C, RP11-618K16.4, HERC2P9, SFTPB, COX18, RP11-1094M14.1, CA5A, CNKSR3, NOS1, FTLP16, SLC22A5, CTD-2521M24.4, SMU1, GADL1, SLC15A2, ACAP1, STMND1, BICDL1, CTB-134H23.3,
CCDC150, EIF1AY, CSNK1A1, STXBP3, MED28, P2RX5-TAX1BP3, ABI2, CFLAR, RP11-10O17.1, ASTN2, AL136097.1, TCF23, SDR42E1, TSPYL1, CEP95, SIGLEC10, RP5-1000K24.2, IARS2P1, DMAC2L, ZNF519, ZNF674, PCDHGA8, C12orf76, FCAR, TERB1,
NIBAN3, NEDD4, SWSAP1, LSM12, RAP2B, TMEM33, STRC, CYP3A5, ZNF451, DBT, RP11-102M11.1, RP4-635E18.9, LINC03042, NCMAP, ABCA13, RBM26, RIMS2, MZB1, BOLA3P3, SLC14A2, KCNA7, EPC1, MBD5, CTCFL, GPATCH2L,
PPIP5K2, CENPC, ZNF280D, ZBTB25, AC016712.1, TBC1D8B, GNRHR2, HYPK, LUC7L3, MAPKAPK5, RPS6P20, LRTOMT, METTL21A, REXO1L1P, GABRG3, YAF2, ZNF556, KRT42P, C3orf62, MYORG, TMEM45A, FGF22, IYD, B4GALNT2, RPAP2

Transcription factor: ZNF326 (zinc finger protein 326)
